Kinase: ACVR1 (activin A receptor type 1)
Species: Homo sapiens
Database: KEA3, STRING library
Content: functional partners from STRING

Associated proteins (1356):
A1BG-AS1, ABCC6, ABCG2, ABI1, ABI2, ABI3, ABLIM3, ACAN, ACP5, ACRV1, ACSL3, ACSL4, ACTA1, ACTA2, ACTB, ACTG1, ACTL6A, ACTR1A, ACTR2, ACVR1B, ACVR1C, ACVR2A, ACVR2B, ACVRL1, ADAMTS5,
ADCK1, AGRN, AKT1, ALB, ALCAM, ALG1, ALG11, ALG1L1P, ALG1L2, ALG2, ALK, ALPL, ALX3, AMH, AMHR2, ANK2, ANK3, ANKHD1, ANKRD17, AP2B1, APC, APC2, AR, ARAF, ARF1,
ARF3, ARF4, ARF5, ARF6, ARHGAP20, ARHGAP4, ARL1, ARL10, ARL11, ARL13B, ARL14, ARL15, ARL16, ARL17A, ARL17B, ARL3, ARL4A, ARL4C, ARL4D, ARL5A, ARL5B, ARL5C, ARL6, ARL8A, ARL8B,
ARL9, ARV1, ATAD2B, ATP2B2, ATP6V1H, ATR, ATRX, ATXN2, ATXN2L, AXIN1, AXIN2, AZI2, BACE1, BAMBI, BARX1, BAZ2A, BDNF, BGLAP, BGN, BIRC2, BIRC3, BIRC6, BIRC7, BMP1, BMP10,
BMP15, BMP2, BMP2K, BMP3, BMP4, BMP5, BMP6, BMP7, BMP8A, BMP8B, BMPER, BMPR1A, BMPR1B, BMPR2, BPTF, BRAF, BRSK1, BTBD1, BUB1B-PAK6, CABIN1, CAND1, CARD11, CASK, CASKIN2, CASP3,
CAV1, CBL, CBLB, CBLC, CBX4, CC2D1A, CC2D1B, CCN2, CCNE1, CCNE2, CD320, CD34, CD4, CD44, CD55, CDC25B, CDC34, CDC42, CDC42EP4, CDH1, CDH15, CDH17, CDH2, CDH23, CDH5,
CDIPT, CDK14, CDK4, CDK8, CDKN1A, CDKN1B, CDKN1C, CDKN2A, CDKN2B, CDX2, CECR2, CER1, CERS1, CFL1, CFL2, CHD3, CHD7, CHKA, CHKB, CHN1, CHRD, CHRDL1, CHRDL2, CLIC1, CLIC4,
CLIP4, CNKSR2, CNMD, COL11A2, COL1A1, COL1A2, COL2A1, COL3A1, COL4A2, CORO1A, CORO1B, CORO1C, CORO2A, CORO2B, CORO6, CPEB2, CPLANE2, CRB1, CRB2, CREBBP, CRELD1, CRIPTO, CRK, CRKL, CSNK1A1,
CSNK1A1L, CSNK1G2, CSNK1G3, CSNK2B, CTBP1, CTDNEP1, CTNNB1, CTTNBP2NL, CUL1, CUL2, CXADR, CXCL9, CXCR4, CYTIP, DAAM1, DAAM2, DAB2, DACT1, DAND5, DAXX, DAZL, DCN, DDR1, DDX10, DDX41,
DDX6, DERL1, DERL2, DERL3, DIABLO, DIRAS1, DIRAS2, DIRAS3, DKK1, DLG5, DLK1, DLL4, DLX2, DLX5, DLX6, DMC1, DMD, DNAJC27, DOK1, DOK2, DOK3, DOK4, DOK5, DOK6, DOK7,
DSPP, DSTN, DUSP13B, DUSP22, DVL1, DVL2, DVL3, DYRK4, E2F1, E2F2, E2F3, E2F4, E2F5, E2F6, EDARADD, EDN1, EFEMP2, EFNA1, EFNA2, EFNA3, EFNA4, EFNA5, EFNB1, EFNB2, EFNB3,
EGF, EGFLAM, EGFR, EIF4B, ELF5, ELN, ENG, ENO2, EP300, EPAS1, EPO, ERAS, ERBB2, ERBB3, ERBB4, ERBIN, ERFE, ERLEC1, ESR1, ETNK1, ETNK2, EYA1, EYA2, EYA3, EYA4,
EYS, EZH2, FAM114A1, FAM174C, FASTKD3, FAT4, FBN1, FBN2, FBXW7, FCHO1, FCHO2, FCHSD1, FCHSD2, FDPS, FGF10, FGF13, FGF19, FGF2, FGF4, FGF7, FGF8, FGFR1, FGFR2, FGFR3, FGFRL1,
FKBP10, FKBP11, FKBP14, FKBP15, FKBP1A, FKBP1B, FKBP1C, FKBP2, FKBP3, FKBP4, FKBP5, FKBP6, FKBP7, FKBP8, FKBP9, FLT1, FLT4, FMN1, FMNL1, FMNL2, FMNL3, FMOD, FN1, FNBP1, FNBP1L,
FNDC1, FNTA, FOXA2, FOXC1, FOXD3, FOXE3, FOXG1, FOXH1, FOXI3, FOXL2, FOXO3, FRAT1, FRAT2, FRMPD2, FRS2, FRS3, FRZB, FSHB, FST, FSTL1, FSTL3, FURIN, FZD1, FZD10, FZD2,
FZD3, FZD4, FZD5, FZD6, FZD7, FZD8, FZD9, G2E3, GAK, GAPDH, GATA1, GATA2, GATA3, GATA4, GATA5, GATA6, GDF1, GDF10, GDF11, GDF15, GDF2, GDF3, GDF5, GDF6, GDF7,
GDF9, GDNF, GEM, GIPC1, GLI1, GLI2, GLI3, GLMN, GNAS, GNAZ, GNRH1, GOLGA7, GOPC, GPC1, GPC2, GPC3, GPC4, GPC5, GPC6, GPN2, GRAMD1A, GRAP, GRAP2, GRAPL, GRB2,
GREM1, GREM2, GRID2IP, GRIP1, GRIP2, GSC, GSK3B, GSTA1, GSTA2, GSTA3, GSTA4, GSTA5, GYS1, GYS2, H3-3A, H3-3B, H3-7, H3C1, H3C10, H3C11, H3C12, H3C13, H3C14, H3C15, H3C2,
H3C3, H3C4, H3C6, H3C7, H3C8, HACE1, HAMP, HAND2, HASPIN, HDAC4, HECTD2, HELZ2, HEY1, HEY2, HFE, HGF, HGS, HIF1A, HIVEP1, HJV, HM13, HMCN2, HNF4A, HNRNPK, HOXA11,
HOXC4, HPGDS, HRAS, HSP90AA1, HSP90AB1, HSP90B1, HSPBP1, HSPG2, HUNK, IBSP, ICOSLG, ID1, ID2, ID3, IDH1, IDS, IFNGR1, IGBP1, IGDCC3, IGDCC4, IGF1, IGF2, IGFBP7, IGHV3-11, IGHV3-15,
IGHV3-43D, IGHV4-38-2, IGLL5, IGSF1, IHH, IKBKB, IKZF4, IL16, IL6, IL6ST, ILKAP, INHA, INHBA, INHBB, INHBC, INHBE, INPP5B, INPP5D, INPP5E, INPP5J, INPP5K, INPPL1, INS, INS-IGF2, INSRR,
IP6K1, IPO11, IRS1, IRS2, IRS4, ISL1, ITCH, ITGA2, ITGA5, ITGA9, ITGAM, ITGAV, ITGB1, ITGB2, ITGB3, ITGB5, ITGB6, ITGB7, ITPKB, ITPKC, ITSN1, ITSN2, JAG1, JAG2, JAM3,
JARID2, JUN, JUP, KAT2A, KAT2B, KCP, KDM6A, KDM6B, KDR, KIAA1586, KIAA1614, KIF16B, KIF1B, KIF24, KIF26A, KIF26B, KIF2A, KIF2B, KIF2C, KIF5A, KIF5B, KIF5C, KIT, KITLG, KLC1,
KLC4, KLF10, KLF11, KLF4, KLHDC2, KLHL24, KMT2A, KMT2C, KMT2D, KRAS, KRIT1, KRT75, LAPTM4A, LAPTM4B, LEF1, LEFTY1, LEFTY2, LEP, LGALS1, LHX2, LHX8, LIN28A, LMBR1, LMBR1L, LNX1,
LNX2, LOC102724560, LONRF2, LOX, LRCH4, LRFN3, LRFN4, LRGUK, LRIG1, LRIG2, LRIG3, LRIT1, LRIT2, LRIT3, LRP5, LRP6, LRR1, LRRC1, LRRC32, LRRC4C, LRRC55, LRRC7, LRRIQ1, LRRN1, LTBP1,
LTBP2, LTBP3, LUM, MACF1, MAFB, MAGI3, MAP1A, MAP1B, MAP2K1, MAP2K2, MAP2K5, MAP2K7, MAP3K1, MAP3K15, MAP3K3, MAP3K5, MAP3K6, MAP4K4, MAPK1, MAPK11, MAPK12, MAPK13, MAPK14, MAPK15, MAPK3,
MAPK4, MAPK6, MAPK7, MAPK8, MATN2, MATN4, MBNL1, MCAM, MDM4, MED16, MED25, MEF2A, MEF2C, MEF2D, MELK, MFSD1, MGP, MIB1, MIB2, MINK1, MIXL1, MMP13, MMP14, MMP2, MMP9,
MOSPD1, MOSPD3, MPDZ, MPP2, MPZL1, MRAP, MRAP2, MRAS, MRPL16, MSTN, MSX1, MSX2, MTMR3, MTMR4, MTMR7, MTOR, MUL1, MYC, MYCBP2, MYCN, MYF5, MYL7, MYO9A, MYO9B, MYOCD,
MYOD1, MYOG, MYSM1, NANOG, NANOS1, NANOS2, NANOS3, NBL1, NCAM1, NCK1, NCK2, NCKAP1, NCKAP1L, NCOA3, NEDD4, NEDD4L, NEO1, NES, NF1, NFATC1, NFKB1, NFKB2, NGF, NGFR, NHERF1,
NHERF2, NHERF4, NIM1K, NIPA2, NIPAL1, NIPAL4, NKX2-5, NLK, NME8, NODAL, NOG, NOS3, NOTCH1, NOTCH2, NOTCH2NLA, NOTCH3, NPC2, NR0B1, NR1H2, NR1H3, NR2F2, NR4A1, NRAS, NRN1, NTF3,
NTF4, NUMB, NUMBL, NUS1, OCLN, OCRL, OLIG1, OLIG2, ORAI1, OS9, OSR1, OTUB1, PAEP, PAFAH1B1, PAG1, PAK1, PAK2, PAK3, PAK4, PAK5, PALS2, PAPLN, PARD3, PARD3B, PARD6A,
PARD6B, PARD6G, PASK, PATJ, PAX2, PAX3, PAX5, PAX6, PAX7, PCDHB15, PCDHGB4, PDGFB, PDGFRA, PDGFRB, PDP1, PDP2, PDPK1, PDZD11, PDZD2, PDZD7, PDZK1, PECAM1, PEG10, PHF11, PHLDA2,
PHLPP2, PI4KB, PIDD1, PIGA, PIK3CA, PIK3CB, PIK3CD, PIK3CG, PIK3R1, PIM1, PIM2, PIM3, PKLR, PKM, PLA2G4A, PLAGL1, PLCB1, PLCB2, PLCB3, PLCB4, PLCD1, PLCD3, PLCD4, PLCE1, PLCG1,
PLCG2, PLCH1, PLCH2, PLCL1, PLCL2, PLCZ1, PLEC, PLEKHB1, PLPP7, POSTN, POU5F1, PP2D1, PPEF1, PPEF2, PPM1A, PPM1B, PPM1D, PPM1E, PPM1F, PPM1G, PPM1K, PPM1L, PPM1N, PPP1CA, PPP1CB,
PPP1CC, PPP1R12A, PPP1R12B, PPP1R12C, PPP2CA, PPP2CB, PPP2R2A, PPP2R3A, PPP2R3B, PPP2R3C, PPP2R5A, PPP2R5B, PPP2R5C, PPP2R5D, PPP2R5E, PPP3CA, PPP3CB, PPP3CC, PPP4C, PPP5C, PPP5D1P, PPP6C, PPT1, PPTC7, PRDM14,
PRKAA1, PRKAA2, PRKAR1A, PRKDC, PRKG1, PRKN, PROX1, PRRX1, PRTG, PSMD7, PTCH1, PTCH2, PTCRA, PTEN, PTGS2, PTH, PTH1R, PTHLH, PTK2, PTPN1, PTPN11, PTPN12, PTPN13, PTPN14, PTPN18,
PTPN2, PTPN20, PTPN21, PTPN22, PTPN23, PTPN3, PTPN4, PTPN5, PTPN6, PTPN7, PTPN9, PTPRA, PTPRB, PTPRC, PTPRD, PTPRE, PTPRF, PTPRG, PTPRH, PTPRJ, PTPRK, PTPRM, PTPRN, PTPRN2, PTPRO,
PTPRQ, PTPRR, PTPRS, PTPRT, PTPRU, PTPRZ1, PXN, RAB11A, RAB11B, RAB12, RAB14, RAB17, RAB25, RAB2A, RAB2B, RAB39A, RAB39B, RAB42, RAB4A, RAB4B, RAB6C, RAB8A, RAB8B, RABGEF1, RABL2A,
RABL2B, RAC1, RAC2, RAC3, RAD51, RAD51B, RAD51C, RAD51D, RAF1, RALA, RALB, RALGPS1, RALGPS2, RAP1A, RAP1B, RAP2A, RAP2B, RAP2C, RASD1, RASD2, RASL10A, RASL10B, RASL11A, RASL11B, RASL12,
RB1, RBFOX2, RBL1, RBL2, RBM28, RBPJ, REM1, REM2, RERG, RERGL, RESP18, REV1, RGMA, RGMB, RGS1, RGS10, RGS11, RGS12, RGS13, RGS14, RGS16, RGS17, RGS18, RGS19, RGS2,
RGS20, RGS21, RGS3, RGS4, RGS5, RGS6, RGS7, RGS8, RGS9, RHBDL3, RHEB, RHEBL1, RHOA, RHOB, RHOBTB1, RHOBTB2, RHOBTB3, RHOC, RHOD, RHOF, RHOG, RHOH, RHOJ, RHOQ, RHOT1,
RHOT2, RHOU, RHOV, RHPN2, RIT1, RIT2, RND1, RND2, RND3, RNF111, RNF141, RNF149, ROCK1, ROS1, RPL10, RPL10L, RPS6KB1, RRAD, RRAS, RRAS2, RSBN1, RSBN1L, RUNX2, RXRA, S100A8,
SACK1G, SAMD1, SAMD5, SAMSN1, SASH1, SASH3, SBF2, SCN4A, SCRIB, SDC1, SDC4, SEL1L, SEMA5A, SERPINE1, SETD2, SFN, SFRP1, SFRP2, SFRP4, SFTPC, SGK3, SH2D1A, SH2D1B, SH3PXD2B, SHANK1,
SHANK2, SHC1, SHC2, SHC3, SHC4, SHH, SHOX, SHOX2, SHROOM2, SHROOM3, SIL1, SKI, SKIL, SKOR1, SKOR2, SKP1, SLC11A1, SLC11A2, SLC27A1, SLC27A4, SLC30A1, SLC37A1, SLC37A2, SLC40A1, SLC48A1,
SLF1, SLIT1, SLIT2, SLIT3, SLITRK6, SMAD1, SMAD2, SMAD3, SMAD4, SMAD5, SMAD6, SMAD7, SMAD9, SMARCB1, SMARCC1, SMARCC2, SMC1A, SMC1B, SMN1, SMO, SMOC1, SMOC2, SMURF1, SMURF2, SNAI1,
SNAI2, SNX16, SOCS6, SOS1, SOST, SOSTDC1, SOX1, SOX10, SOX17, SOX2, SOX9, SP7, SPAG4, SPAG6, SPART, SPNS1, SPNS2, SPNS3, SPP1, SPRY2, SPRY4, SRGAP1, SRGAP2, SRGAP2B, SRGAP2C,
SRGAP3, SSH1, SSH2, SSH3, STAG2, STAT1, STAT3, STAT5A, STAT5B, STIP1, STK11, STK32A, STK32B, STK32C, STK36, STK38L, STK40, STRN, STRN3, SYCP2, SYNJ1, SYNJ2, SYNJ2BP, TAB1, TAF7,
TAF7L, TAGAP, TAMALIN, TBKBP1, TBX1, TBX20, TBX3, TECRL, TEK, TERT, TESC, TFG, TFR2, TFRC, TGFB1, TGFB2, TGFB3, TGFBR1, TGFBR2, TGFBR3, TGFBRAP1, TGIF1, TGM4, THBS1, THRB,
THY1, TIE1, TIMP3, TJP1, TJP2, TJP3, TLL1, TLL2, TLR1, TLR10, TLR2, TLR3, TLR4, TLR5, TLR6, TLX2, TMBIM1, TMED10, TMEM171, TMEM176B, TMEM184A, TMEM184B, TMEM184C, TMPRSS6, TNC,
TNF, TNFRSF10A, TNFRSF11B, TNFRSF12A, TNFSF11, TNIK, TNK2, TNKS, TNKS2, TNMD, TNS1, TNS2, TNS3, TP53, TP53RK, TRAF6, TRAF7, TRAP1, TRIB1, TRIB2, TRIB3, TRIM23, TRIP10, TRIP12, TSC22D1,
TSPAN3, TSR1, TSSK1B, TSSK2, TSSK3, TSSK4, TSSK6, TWIST1, TWIST2, TWSG1, UACA, UAP1, UAP1L1, UBA52, UBE2A, UBE2B, UBE2C, UBE2D1, UBE2D2, UBE2D3, UBE2D4, UBE2E1, UBE2E2, UBE2E3, UBE2G1,
UBE2I, UBE2J1, UBE2K, UBE2L3, UBE2L6, UBE2N, UBE2O, UBE2Q1, UBE2R2, UBE2S, UBE2T, UBE2U, UBE2W, UBE2Z, UBE3A, UCK1, UCK2, UCKL1, UGP2, USH1C, USP15, USP32, VAPA, VAPB, VAV1,
VAV2, VAV3, VAX1, VDR, VEGFA, VEPH1, VGLL2, VPREB1, VPS35, VWF, WAS, WASL, WDFY2, WDR64, WEE1, WFIKKN1, WHRN, WNT1, WNT11, WNT2, WNT3, WNT3A, WNT4, WNT5A, WNT5B,
WNT6, WNT7A, WNT7B, WNT9A, WNT9B, WWP1, WWP2, XPR1, XRCC3, YAP1, YIPF4, YKT6, YWHAB, YWHAE, YWHAG, YWHAH, YWHAQ, YWHAZ, ZBTB26, ZEB1, ZEB2, ZFP91, ZFPM2, ZFYVE1, ZFYVE16,
ZFYVE19, ZFYVE9, ZNF41, ZNF423, ZNF518B, ZNF622
